# chromosome segregation

Organism: Rattus norvegicus
Source: Gene Ontology annotations
Aspect: biological process
Evidence codes: IBA biological aspect of ancestor; IEA electronic annotation; ISO sequence orthology; ISS sequence or structural similarity

The process in which genetic material, in the form of chromosomes, is organized into specific structures and then physically separated and apportioned to two or more sets. In eukaryotes, chromosome segregation begins with the condensation of chromosomes, includes chromosome separation, and ends when chromosomes have completed movement to the spindle poles.

Genes annotated directly (17):
- Cdca2 (cell division cycle associated 2): acts upstream of or within, ISO | involved in, IBA
- Cdk5rap2 (CDK5 regulatory subunit associated protein 2): involved in, ISS; IBA; IEA; ISO
- Cenpn (centromere protein N): involved in, IEA
- Cenpt (centromere protein T): involved in, ISS; IBA; ISO
- Cenpw (centromere protein W): involved in, ISS; IBA; ISO
- Dsn1 (DSN1 component of MIS12 kinetochore complex): involved in, IEA
- Knstrn (kinetochore-localized astrin/SPAG5 binding protein): involved in, IEA; ISS; ISO
- Mki67 (marker of proliferation Ki-67): involved in, IBA; ISO
- Naa60 (N(alpha)-acetyltransferase 60, NatF catalytic subunit): involved in, ISS; IBA
- Ndel1 (nudE neurodevelopment protein 1-like 1): involved in, IBA; ISO
- Nek2 (NIMA-related kinase 2): acts upstream of or within, ISO | involved in, ISO
- Pmf1 (polyamine-modulated factor 1): involved in, IBA; ISO
- Ppp1r7 (protein phosphatase 1, regulatory subunit 7): acts upstream of or within, ISO | involved in, IBA
- Rgs14 (regulator of G-protein signaling 14): involved in, ISS; IEA; ISO
- Rps3l1 (ribosomal protein S3 like 1): involved in, IEA
- Spc25 (SPC25 component of NDC80 kinetochore complex): involved in, IEA; ISS; IBA; ISO
- Top2a (DNA topoisomerase II alpha): acts upstream of or within, ISO | involved in, ISO

Genes annotated directly: involved in, IEA; ISO (14):
Abraxas2, Arl8b, Cenpc, Cenpe, Cenpf, Cfap100, Ciao2b, Ercc2, Mtcl2, Ndc80, Rcc1, Srpk1, Usp44, Uvrag

Genes annotated directly: involved in, ISO (16):
- Brca1 (BRCA1, DNA repair associated)
- Ddx3x (DEAD-box helicase 3, X-linked)
- Firrm (FIGNL1 interacting regulator of recombination and mitosis)
- Hjurp (Holliday junction recognition protein)
- Incenp (inner centromere protein)
- LOC120093070 (PHD finger protein 11-like)
- LOC120093163 (PHD finger protein 11-like)
- Mis12 (MIS12 kinetochore complex component)
- Mtcl1 (microtubule crosslinking factor 1)
- Phf13 (PHD finger protein 13)
- Ppp2r1a (protein phosphatase 2 scaffold subunit A alpha)
- Rps3 (ribosomal protein S3)
- Setdb2 (SET domain bifurcated histone lysine methyltransferase 2)
- Sgo1 (shugoshin 1)
- Spag5 (sperm associated antigen 5)
- Tlk2 (tousled-like kinase 2)

Genes annotated directly: acts upstream of or within, ISO (13):
- Pttg1 (PTTG1 regulator of sister chromatid separation, securin)
- Espl1 (extra spindle pole bodies like 1, separase)
- Mis18a (MIS18 kinetochore protein A)
- Diaph3 (diaphanous-related formin 3)
- Brd4 (bromodomain containing 4)
- Fbxo30 (F-box protein 30)
- Cenpv (centromere protein V)
- Bub1 (BUB1 mitotic checkpoint serine/threonine kinase)
- Top3b (DNA topoisomerase III beta)
- Knl1 (kinetochore scaffold 1)
- Ckap2l (cytoskeleton associated protein 2-like)
- Esco2 (establishment of sister chromatid cohesion N-acetyltransferase 2)
- Smc5 (structural maintenance of chromosomes 5)

Genes annotated directly: involved in, ISS; ISO (4):
Bex4, Nek6, Ccdc86, Ntmt1

Genes annotated directly: involved in, IEA; IBA (4):
- Ska3 (spindle and kinetochore associated complex subunit 3)
- Ska1 (spindle and kinetochore associated complex subunit 1)
- Ska2 (spindle and kinetochore associated complex subunit 2)
- Ska2l1 (spindle and kinetochore associated complex subunit 2 like 1)

Genes annotated directly: involved in, IBA (6):
- Cenpwl1 (centromere protein W like 1)
- Spc24 (SPC24 component of NDC80 kinetochore complex)
- Nde1 (nudE neurodevelopment protein 1)
- Cenph (centromere protein H)
- Birc5 (baculoviral IAP repeat-containing 5)
- Top1 (DNA topoisomerase I)

Further genes annotated to more specific terms (262):
Ran, Ncapg2, Tubb5, Khdc3, Tex12, Cenpq, Chmp2b, Majin, Stag1, Akap8, Cenatac, Zw10, Top2b, Bccip, Rec8, Msh5, Tubgcp6, C14h1orf146, Kif22, Tubg1, Spo11, Clasp2, Haus6, Mlh1, Mapre2,
Actr3, Haus3, Top3a, Spidr, Dctn2, Recql5, Sgo2, Kansl3, Ccnb1, Spice1, Rnf212, Kif4a, Misp, Rangrf, Map10, Ncaph2, Sac3d1, Syce3, Fbxo5, Tubb1, Kif2c, Kif23, Ccnb2, Aaas, Trip13,
Poln, Actr2, Kif2b, H3f3al3, Chmp4b, Syce2, Haspin, Bod1, Mnd1, Cit, Ncapd2, Mei4, Ino80, Mei1, Vps4a, Hormad2, Psmc3ip, Seh1l, Mlh3, Chmp7, Syce1, Abraxas1, Nipbl, Pten, Syde1,
Gem, Meikin, Tpx2, Pibf1, Tubgcp3, Tubb3, Nusap1, Ncor1, Cdt1, Hormad1, Mybl2, Rhoa, Fbxo47, Tex11, Tubb6, Spdya, H3f3a, Chek2, Skp1, Lsm14a, Septin1, Morc2b, Psrc1, Spdl1, Ccdc66,
Tubb4b, Cdc23, Ccdc61, Prickle1, Ncapg, Chmp6, Chmp4c, Bub3, Kif18b, Washc5, Cep63, Ddb1, Zcwpw1, Map9, Ccne2, Haus5, Ankrd31, Smc4, Fancd2, Klhdc8b, Kif2a, Sycp3, Dmc1, Trappc12, Rrs1,
Sun1, Pam, Haus8, Six6os1, Chmp1a, Ccnb1ip1, Katnb1, Arhgef10, Tubgcp4, Sirt7, Bcas2, Kash5, Prc1, Ccdc69, Rab11a, Pinx1, Gtf2b, Nudc, Golga2, Shoc1, Wrap73, Mapre3, Atm, Cep192, Meiob,
Chmp3, Cdca8, Cenpi, Sack1d, Eml3, Fmn2, Csnk1d, Ttn, Kansl1, H3f3bl2, Dcaf13, Chmp2a, Ncaph, Dicer1, Tubgcp5, Washc1, Chmp5, Mre11, Ehmt2, Aspm, Mxd3, Mzt1, Cdc20, Tex15, Mael,
Stard9, Brca2, Lzts2, H3f3b, Stag3, Cltc, Haus2, Kif18a, Rnf212b, Ndc1, Numa1, Kntc1, Kif14, Ube2b, Ccne1, Klhl22, Akap8l, Nsl1, Cep57, Terb2, Rb1, Tex14, Champ1, Bag6, Tubg2,
Ago4, Tubb4a, Mad2l1, Lats1, Hdac3, Aurkb, Haus7, M1ap, Smc3, Zwint, Eml4, Wapl, Bend2, Nuf2, Flna, Mastl, Meioc, Cep57l1, Becn1, Kif11, Smarcad1, Prdm9, Cpeb1, Ncapd3, Nup62,
Mapre1, Terf1, Vps4b, Kpnb1, Ttk, Map1s, Iho1, Rad21l1, Poldip2, Asb7, Zfp207, Haus1, Ankrd53, Kifc1, Mcmdc2, Cul3, Racgap1, Msh4, Kif3b, Terb1, Smc1a, Stag2, Ube2m, Sycp1, Haus4,
Ppp2r1b, Chmp1b, Plk1, Dis3l2, Aurka, Uhrf1, Smc2, Syce1l, Spata22, Brip1, Kif15, Rab24

Identifier: GO:0007059
Synonyms: chromosome division
Parent terms: is a cell cycle process
Child terms with annotated genes: spindle assembly (114); chromosome separation (12); nuclear chromosome segregation (249)
